GO term: integrin alphav-beta6 complex
Species: Danio rerio
Database: Gene Ontology annotations
Description: An integrin complex that comprises one alphav subunit and one beta6 subunit.
Identifier: GO:0034685
Synonyms: alphav-beta6 integrin complex
Parent terms: is a integrin complex
Aspect: cellular component
Evidence codes: IBA biological aspect of ancestor; IEA electronic annotation

Genes annotated directly (1):
- itgb6 (integrin subunit beta 6): part of, IBA; IEA
